pyramidal decussation
Mus musculus, Alliance of Genome Resources curated wild-type expression

Identifier: EMAPA:37945
Parent terms: part of medulla oblongata; part of corticospinal tract
Aspect: anatomical structure

Genes expressed here (2):
- Sema6a (sema domain, transmembrane domain (TM), and cytoplasmic domain, (semaphorin) 6A): (TS28, knock-in reporter) PMID:19063725
- Fezf2 (Fez family zinc finger 2): (TS28, knock-in reporter) PMID:23144223
